Organism: Homo sapiens
Source: Gene Ontology annotations
Aspect: cellular component
Evidence codes: IEA electronic annotation; IPI physical interaction

Genes annotated directly (2):
- SUCLG1: part of, IPI PMID:32627745
- SUCLG2: part of, IPI PMID:32627745; IEA

GO term: succinate-CoA ligase complex (GDP-forming)
A heterodimeric enzyme complex, usually composed of an alpha and beta chain. Functions in the TCA cycle, hydrolyzing succinyl-CoA into succinate and CoA, thereby forming GTP.
Identifier: GO:0045244
Synonyms: succinyl-CoA synthetase, GDP-forming
Parent terms: is a succinate-CoA ligase complex
